# Methyl 3,4-dihydroxybenzoate

Organism: Homo sapiens
Source: Probes & Drugs

Targets (8):
- CA1 (carbonic anhydrase 1): biochemical pActivity 6.15
- CA14 (carbonic anhydrase 14): biochemical pActivity 6.05
- XDH (xanthine dehydrogenase): biochemical pActivity 4.53
- CA9 (carbonic anhydrase 9): biochemical pActivity 6.1
- CA12 (carbonic anhydrase 12): biochemical pActivity 6.02
- CA7 (carbonic anhydrase 7): biochemical pActivity 6.09
- CA2 (carbonic anhydrase 2): biochemical pActivity 6.24
- REP: biochemical pActivity 5.42
